Organism: Caenorhabditis elegans
Source: TFLink, small- and large-scale evidence

Targets (654):
aak-2, aakg-2, aakg-3, aakg-4, aat-3, abcf-2, abl-1, abu-12, acdh-7, acl-1, acl-5, acly-1, aco-1, acr-12, acs-1, acs-19, act-1, act-3, adm-2, ain-1, ajm-1, akt-2, alg-1, alg-2, alg-5,
algn-13, alh-10, anc-1, ant-1.1, apa-2, apb-1, apm-3, aps-2, arf-6, arp-1, asb-2, asg-2, atad-3, atf-4, atf-6, atg-16.1, atg-18, attf-2, attf-5, atx-2, bag-1, bar-1, bca-1, bcat-1, bet-2,
bli-1, blos-8, bra-1, brc-1, btf-1, bus-17, cab-1, cah-4, cal-5, calu-1, cas-1, ccdc-149, ccdc-47, cct-8, cdc-14, cdc-48.1, cdk-11.2, cdk-4, cdk-9, cebp-1, cebp-2, ceh-20, ceh-38, ceh-39, ceh-93,
cept-1, cept-2, cest-16, cest-26, cgef-1, cgh-1, chaf-2, chst-1, chtl-1, chup-1, cisd-3.1, cka-2, cki-1, cku-80, clec-53, cnnm-2, coel-1, cogc-2, col-166, col-185, col-2, col-38, col-72, cox-5A, cox-5B,
cox-6B, cpd-2, cpf-2, csb-1, csq-1, ctc-1, ctc-3, ctf-4, cutl-21, cyc-2.1, cye-1, cyn-8, cyp-14A4, cytb-5.1, czw-1, dad-1, daf-19, daf-3, dao-3, dct-11, dgn-2, dhhc-1, dhhc-14, dhhc-9, dhs-25,
dhs-8, dim-1, din-1, dld-1, dlg-1, dlst-1, dnc-1, dnj-11, dnj-14, dnj-28, dnj-29, dnj-7, dot-1.4, dpy-22, dpy-23, drap-1, drr-2, dvc-1, dve-1, dyn-1, ears-2, eat-16, eat-17, eat-6, eef-1A.1,
eef-1G, eel-1, efl-1, egg-5, egl-30, eif-2Bgamma, eif-3.B, eif-3.E, ekl-4, ekl-5, emb-1, emre-1, ent-2, ent-6, eor-2, epg-7, epn-1, erfa-3, ergi-3, exos-2, fbxa-120, fbxa-141, fbxa-190, fbxa-32, fbxa-90,
fbxb-106, fbxb-58, fbxc-44, fce-2, fipr-17, fipr-21, fkb-1, fld-1, flr-4, ftt-2, fubl-3, gas-1, gcc-1, gcsh-1, gei-6, gem-1, gfi-3, git-1, glit-1, glr-6, gly-12, gly-13, gly-7, gmeb-2, gob-1,
got-1.2, got-2.2, grk-1, gst-27, gtr-1, gtsf-1, hach-1, haf-6, hda-4, hel-1, her-1, hil-3, him-17, his-1, his-2, his-24, his-3, his-4, his-48, his-71, hlb-1, hmg-1.1, hmg-11, hpk-1, hpo-34,
hpr-17, hrg-1, hsp-1, hsp-110, hsp-16.2, hsp-16.41, hsp-3, hsp-60, hsr-9, hst-2, hst-6, hxk-2, icd-2, idh-2, idhb-1, idhg-1, ife-2, ife-4, ifet-1, iff-2, ift-43, ify-1, igcm-3, ile-2, ima-1,
imb-3, immt-1, ins-39, inso-1, ints-4, inx-2, ipla-2, islo-1, isp-1, ivns-1, jkk-1, jmjd-3.3, kbp-4, kin-20, kin-29, kle-2, klp-18, krr-1, larp-1, lem-2, let-4, let-504, lev-9, lgl-1, lin-14,
lin-15B, lin-2, lin-29, lin-35, lin-54, lin-59, lin-66, lin-9, lis-1, lmp-1, lnp-1, lpd-2, lpr-3, lrch-1, lsd-1, lsm-7, lst-2, lsy-13, lsy-2, madf-11, madf-9, mai-1, malt-1, mans-3, math-33,
mbk-1, mboa-3, mboa-7, mca-3, mcd-1, mcm-10, mct-6, mdf-1, mdt-1.2, mdt-19, mdt-26, mec-6, meg-3, meg-4, mel-46, memb-1, met-1, mex-1, mig-22, miz-1, mlcd-1, mma-1, mob-2, mocs-1, mog-4,
mom-1, mop-25.1, mrg-1, mrp-2, mrp-5, mrpl-15, mrpl-23, mrpl-39, mrps-34, mtcu-2, mtm-5, mtss-1, myrf-2, nas-10, nas-15, ncam-1, nck-1, ncs-1, ND4, ndc-80, ndfl-4, nfya-1, ngp-1, nhl-2, nhr-1,
nhr-121, nhr-255, nhr-3, nhr-32, nhr-48, nhr-71, nipi-3, nkat-3, nkb-3, nlf-1, nmad-1, nmat-2, noca-1, nol-58, npp-18, npp-3, npp-6, npp-8, nra-3, nrde-2, nrde-3, nspc-15, nspc-17, nspc-18, nsun-5,
ntl-11, nucb-1, nurf-1, oga-1, osm-5, otub-1, otub-2, pab-2, paf-2, paqr-1, par-2, pcca-1, pccb-1, pck-2, pcn-1, pde-6, pdhk-2, pdi-2, pdi-6, pdk-1, pfk-1.1, pfn-2, pgp-14, pgp-6, phf-34,
pifk-1B, pigx-1, piit-1, pix-1, plp-2, plrg-1, pola-1, polh-1, ppk-3, pqn-21, pqn-39, pqn-51, prmn-1, prp-19, prx-19, ptrn-1, puf-9, pvf-1, rab-14, rab-18, rab-5, rab-6.2, rab-7, ragc-1, ran-5,
rbc-1, rbc-2, rbd-1, rbg-1, rbg-3, rcor-1, rde-10, rfc-4, rga-8, rgs-6, rgs-9, ric-19, ric-7, rme-4, rme-6, rnf-121, rnp-6, rpa-2, rpac-19, rpb-11, rpl-11.2, rpl-12, rpl-15, rpl-18A, rpl-22,
rpl-23, rpl-3, rpl-32, rpl-35, rpl-36, rpl-5, rpl-7A, rpn-3, rpn-7, rps-12, rps-14, rps-15A, rps-18, rps-19, rps-20, rps-24, rps-26, rps-28, rps-3A, rpsa-1, rrsr-1, rsd-3, rsf-1, rsl-24D1, rsp-8,
rtfo-1, rund-1, sad-1, saeg-1, sar-1, sas-5, sav-1, sax-1, sax-3, scc-2, scd-1, sdc-1, sdc-2, sdha-1, sec-15, sec-16A.2, sec-22, sec-3, sec-61.A, sec-61.B, sec-61.G, sel-12, selt-1.1, sem-5, ser-1,
serp-1.1, set-16, set-21, set-25, set-26, set-4, set-6, set-8, sid-3, sid-5, sir-2.2, ska-3, skr-19, slc-17.1, slc-25A21, slo-2, sma-9, smcl-1, smg-2, smg-8, smr-1, sms-2, smu-1, snf-7, sng-1,
snr-2, snrp-40.1, snx-1, sor-3, sox-3, spat-2, spat-3, spc-1, spcs-2, spd-5, spe-39, spe-48, spn-4, srbc-3, srd-44, sre-1, sre-23, srg-64, srh-2, srh-72, srv-21, ssb-1, sssh-1, stau-1, sti-1,
sto-1, str-206, suca-1, sucl-1, sup-26, sup-35, supr-1, sur-7, swp-1, swsn-3, syd-2, sym-3, sym-4, syx-5, szy-20, taf-11.1, taf-3, tag-123, tag-273, tag-275, tag-294, tag-340, tag-52, tap-1, tasp-1,
tatn-1, tba-2, tbc-1, tbc-11, tbc-18, tbg-1, tbx-32, tct-1, teg-1, tent-5, tim-1, tmbi-4, tmem-107, toca-1, top-2, tos-1, tpa-1, tps-1, trap-2, trap-3, tre-1, tre-4, trpp-9, try-3, tsp-21,
ttc-4, ttll-4, ttr-37, ttyh-1, tub-2, twf-2, twk-21, twk-5, uba-5, ubc-3, ubr-4, ucr-2.1, ucr-2.2, ufd-2, uggt-1, unc-108, unc-115, unc-120, unc-16, unc-62, unc-7, unc-84, unc-85, unc-96, unc-98,
usp-33, usp-39, utx-1, vang-1, vha-12, vha-15, vig-1, vpat-1, vps-39, vps-45, vps-51, vps-52, vwa-8, W01C8.5, wdr-5.2, wee-1.3, wip-1, xnd-1, xol-1, xtr-2, zag-1, zfp-1, zfp-3, zip-4, zip-6,
zipt-11, zipt-7.2, ztf-13, ztf-9

Transcription factor: sdc-3 (Zinc finger protein sdc-3)
